External Ophthalmoplegia
Homo sapiens, Enrichr library GeDiPNet 2023

Set type: genes associated with a disease
Resource: http://gedipnet.bicnirrh.res.in/

Genes (36):
ATXN3 BIN1 CHAT DNA2 DNM2 FRG1 LRP12 LYRM7 MFF MGME1 MT-TE MT-TK MT-TL1 MT-TN MTM1 MTMR14 MYF5 MYF6 NPC1 POLG POLG2 RNASEH1 RRM2B RYR1 SALL4
SCN4A SDHA SDHAF1 SDHB SDHD SLC19A3 SLC25A4 SLC52A3 TK2 TWNK TYMP
